Phenotype: Reduced dihydropyrimidine dehydrogenase level
Species: Homo sapiens
Database: Human Phenotype Ontology gene annotations
Description: An abnormal reduction in dihydropyrimidine dehydrogenase (NADP+) level.
Identifier: HP:0003654
Parent terms: is a Abnormal circulating enzyme concentration or activity

Genes with this phenotype in their diseases (2):
- DPYD (dihydropyrimidine dehydrogenase): dihydropyrimidine dehydrogenase deficiency (OMIM:274270); Dihydropyrimidine dehydrogenase deficiency (ORPHA:1675, very frequent)
- DPYS (dihydropyrimidinase): dihydropyrimidinuria (OMIM:222748, 2/2)
